Cell type: eosinophil, small intestine
Species: Homo sapiens
Database: Human Reference Atlas ASCT+B tables
Located in: Lamina propria/Gut associated lymphoid tissue (GALT)
Organ: small intestine

Protein markers (2):
- ITGAM (integrin subunit alpha M)
- PTGDR2 (prostaglandin D2 receptor 2)
